Organism: Homo sapiens
Source: miEAA, miRTarBase mature

microRNAs (2):
- hsa-miR-193b-3p
- hsa-miR-615-3p

microRNA set: RECQL4
